tubulin deacetylase activity
Canis lupus familiaris, Gene Ontology annotations

Catalysis of the reaction: N-acetyl(alpha-tubulin) + H2O = alpha-tubulin + acetate.

Identifier: GO:0042903
Parent terms: is a hydrolase activity, acting on carbon-nitrogen (but not peptide) bonds, in linear amides; is a protein lysine deacetylase activity
Aspect: molecular function
Evidence codes: IBA biological aspect of ancestor; IEA electronic annotation

Genes annotated directly (2):
- SIRT2 (sirtuin 2): enables, IEA
- HDAC6 (histone deacetylase 6): enables, IBA; IEA
